RTL6
Homo sapiens, miEAA, miRTarBase mature

microRNAs (22):
hsa-miR-1229-3p hsa-miR-1236-3p hsa-miR-1277-5p hsa-miR-29a-3p hsa-miR-29b-3p hsa-miR-29c-3p hsa-miR-302b-5p hsa-miR-302d-5p hsa-miR-3200-5p hsa-miR-3670 hsa-miR-377-3p hsa-miR-4256 hsa-miR-4523 hsa-miR-4750-3p hsa-miR-4789-3p hsa-miR-485-3p hsa-miR-5011-5p hsa-miR-539-3p hsa-miR-744-5p hsa-miR-770-5p hsa-miR-8485 hsa-miR-889-3p
